Gene set: regulation of protein localization to synapse (GO:1902473)
Species: Caenorhabditis elegans
Database: WormEnrichr library GO Biological Process GeneRIF Predicted zscore
Set type: genes predicted for the term from their co-expression with genes already linked to it

Genes (200):
rab-3, flp-1, K09E4.4, egl-8, dgk-5, nep-21, F54G2.1, tbc-8, sbt-1, prhg-1, acy-2, kvs-3, ubc-17, unc-79, F57C7.4, gpcp-1, jph-1, unc-36, cpna-5, ptp-3, mca-3, unc-13, W05F2.7, npr-18, sipa-1,
flp-9, npr-28, pghm-1, unc-49, cest-19, unc-80, plc-1, F32B5.7, kin-2, che-12, frm-3, F28E10.1, VM106R.1, lron-5, srsy-2, mec-1, unc-7, unc-10, cdka-1, ZK265.7, daf-5, fmil-1, unc-18, inx-1, scd-2,
T13H5.1, tax-6, tyra-3, syd-1, mec-9, mgl-3, madd-4, amt-3, T12A7.2, tent-5, nssp-70, arcp-1, rgs-6, clip-1, lfi-1, cab-1, lev-10, kin-1, pll-1, pde-1, seb-3, dop-3, twk-2, kcnl-1, lron-14,
egl-10, dmsr-1, dmsr-8, C26D10.6, gpa-7, cla-1, nca-2, unc-53, lge-1, camt-1, glc-3, tom-1, klp-4, dlk-1, unc-104, unc-2, unc-103, nep-26, DH11.5, exp-2, pdf-1, mec-18, glb-24, unc-9, unc-14,
nep-11, ckr-2, Y54G2A.26, K02F2.5, Y73F8A.5, slo-2, slo-1, saeg-1, lgc-58, nlp-99, rimb-1, nlp-14, twk-17, clh-2, F20D6.8, egl-2, R13H7.2, ncx-4, mfsd-6, dgk-3, pitp-1, rbf-1, mpz-1, dop-2, tmem-132,
mig-39, K05F1.6, frm-8, unc-43, H11E01.3, hif-1, cha-1, F10E7.9, ida-1, nrx-1, ZC581.9, unc-73, gar-2, rpy-1, shk-1, egl-19, W05H12.1, apt-9, abts-3, lgc-39, unc-41, npr-2, unc-1, tpa-1, gfrl-1,
sad-1, kcnl-3, ccb-1, unc-77, ptl-1, npr-16, trk-1, unc-25, gbb-2, H10E21.5, egl-21, aex-3, dgk-1, ilcr-1, nrsn-1, lim-9, T28D6.5, lec-3, jip-1, zfh-2, jnk-1, glr-5, gnrr-4, gbb-1, shl-1,
marc-5, sol-1, rhgf-1, F21D12.3, pdfr-1, cal-4, ceh-18, bug-1, rga-6, lin-14, tag-180, twk-43, C03H5.6, dyn-1, pde-4, tmc-1, T28D6.4, kcc-2, qui-1, kin-29, gpr-158, snt-4, unc-58, dop-5, lgc-56
